Organism: Homo sapiens
Source: Enrichr library BioPlex 2017
Set type: proteins that physically interact with the named protein or belong to its complex
Resource: http://bioplex.hms.harvard.edu/

Genes (14):
MLF1 PPM1E TIAL1 FAF2 RABGAP1L NCAPH2 THBS3 SPACA1 ARPC5 FBL DNAJB2 NXF2 RPL28 GNAS

Set: TRO
